# low tension glaucoma

Organism: Homo sapiens
Source: Harmonizome dataset GAD Gene-Disease Associations
Set type: disease
Association: gene-disease associations curated from genetic association studies
Measurement: genetic association by data aggregation from genome-wide association and other genetic association studies

Genes (10):
- ADRB2 (adrenoceptor beta 2)
- ADRB1 (adrenoceptor beta 1)
- SRBD1 (S1 RNA binding domain 1)
- ADRB3 (adrenoceptor beta 3)
- ADRA2C (adrenoceptor alpha 2C)
- ADRA2A (adrenoceptor alpha 2A)
- ELOVL5 (ELOVL fatty acid elongase 5)
- ADRA1A (adrenoceptor alpha 1A)
- ASB10 (ankyrin repeat and SOCS box containing 10)
- ADRA2B (adrenoceptor alpha 2B)
